Set: tox3
Organism: Homo sapiens
Source: Harmonizome dataset GeneRIF Biological Term Annotations
Set type: biological term
Association: gene-biological term associations from literature-supported statements describing functions of genes
Measurement: association by literature curation

Genes (8):
TOX4 FOXA1 CREB1 TOX BRCA1 BRCA2 TOX3 CITED1
